# SLIK (SAGA-like) complex (GO:0046695)

Organism: Saccharomyces cerevisiae
Source: YeastEnrichr library GO Cellular Component 2018
Set type: genes annotated to a Gene Ontology cellular component

Genes (17):
- ADA2 (chromatin-binding transcription regulator ADA2)
- CHD1 (chromatin-remodeling ATPase CHD1)
- GCN5 (histone acetyltransferase GCN5)
- HFI1 (Hfi1p)
- NGG1 (histone acetyltransferase NGG1)
- RTG2 (Rtg2p)
- SGF73 (deubiquitination module subunit SGF73)
- SPT20 (Spt20p)
- SPT3 (transcriptional regulator SPT3)
- SPT7 (SAGA histone acetyltransferase complex subunit SPT7)
- TAF10 (Taf10p)
- TAF12 (Taf12p)
- TAF5 (chromatin modification protein)
- TAF6 (TATA-binding protein-associated factor TAF6)
- TAF9 (chromatin modification protein)
- TRA1 (histone acetyltransferase TRA1)
- UBP8 (ubiquitin-specific protease UBP8)
